Organism: Mus musculus
Source: MSigDB 2026.2.Mm, GO biological process

Members (33):
- Tpr (translocated promoter region, nuclear basket protein)
- Gas6 (growth arrest specific 6)
- Gata3 (GATA binding protein 3)
- Plscr1 (phospholipid scramblase 1)
- Pde12 (phosphodiesterase 12)
- Ro60 (Ro60, Y RNA binding protein)
- Ifi204 (interferon activated gene 204)
- Bst2 (bone marrow stromal cell antigen 2)
- Tgtp1 (T cell specific GTPase 1)
- Traf3ip3 (TRAF3 interacting protein 3)
- Ifit1bl2 (interferon induced protein with tetratricopeptide repeats 1B like 2)
- Oas1d (2'-5' oligoadenylate synthetase 1D)
- Oas1c (2'-5' oligoadenylate synthetase 1C)
- Eif2ak2 (eukaryotic translation initiation factor 2-alpha kinase 2)
- Ifit1bl1 (interferon induced protein with tetratricpeptide repeats 1B like 1)
- Ifit1 (interferon-induced protein with tetratricopeptide repeats 1)
- Myc (Myc proto-oncogene, bHLH transcription factor)
- Lamp3 (lysosomal-associated membrane protein 3)
- Oas1h (2'-5' oligoadenylate synthetase 1H)
- Adar (adenosine deaminase, RNA-specific)
- Ifnar2 (interferon (alpha and beta) receptor 2)
- Ifitm6 (interferon induced transmembrane protein 6)
- Ifitm3 (interferon induced transmembrane protein 3)
- Ifitm1 (interferon induced transmembrane protein 1)
- Oas1e (2'-5' oligoadenylate synthetase 1E)
- Ifitm2 (interferon induced transmembrane protein 2)
- Oas1a (2'-5' oligoadenylate synthetase 1A)
- Ifitm7 (interferon induced transmembrane protein 7)
- Ifit2 (interferon-induced protein with tetratricopeptide repeats 2)
- Axl (AXL receptor tyrosine kinase)
- Oas1f (2'-5' oligoadenylate synthetase 1F)
- Ifnar1 (interferon (alpha and beta) receptor 1)
- Star (steroidogenic acute regulatory protein)

Gene list: GOBP_RESPONSE_TO_INTERFERON_ALPHA
response to interferon-alpha
Exact source: GO:0035455
